Organism: Mus musculus
Source: Alliance of Genome Resources disease annotations
Evidence codes: IEA electronic annotation; TAS traceable author statement

Associated genes (3):
- Gk: implicated via orthology, IEA based on GK (Hsa), Gk1 (Dme), Gk2 (Dme), R11F4.1 (Cel) | implicated, TAS (Gk<tm1Wjc>) PMID:16105550; TAS (Gk<tm1Wjc>) PMID:9302256
- Gk2: implicated via orthology, IEA based on Gk1 (Dme), Gk2 (Dme), R11F4.1 (Cel)
- Gykl1 (glycerol kinase-like 1): implicated via orthology, IEA based on Gk1 (Dme), Gk2 (Dme), R11F4.1 (Cel)

Disease: glycerol kinase deficiency
An inherited metabolic disorder characterized_by wide range of phenotypic variability; patients can have severe metabolic and CNS abnormalities, while others possess hyperglycerolemia and glyceroluria with no other apparent phenotype and that has material basis in mutation in the GK gene on chromosome Xp21.
Identifier: DOID:0060363
Synonyms: DEFICIENCY OF GLYCEROL KINASE; GK1 deficiency; GKD; GK deficiency; hyperglycerolemia
Parent terms: is a carbohydrate metabolic disorder
